# PMC4182888-12864 2014 6490 MOESM15 ESM.xlsx-down-mRNA-Unnamed 2

Organism: Homo sapiens
Source: Enrichr library Rummagene signatures
Set type: gene sets mined from supplementary tables of open-access papers
Resource: https://rummagene.com/

Labelled down (18):
- IGF1R (insulin like growth factor 1 receptor)
- GRAPL (GRB2 related adaptor protein like)
- IL13 (interleukin 13)
- GRAP (GRB2 related adaptor protein)
- NEK7 (NIMA related kinase 7)
- GALM (galactose mutarotase)
- MTO1 (mitochondrial tRNA translation optimization 1)
- BTBD9 (BTB domain containing 9)
- FNBP1 (formin binding protein 1)
- ATP9A (ATPase phospholipid transporting 9A)
- SMPD4 (sphingomyelin phosphodiesterase 4)
- DDX31 (DEAD-box helicase 31)
- ZSCAN25 (zinc finger and SCAN domain containing 25)
- IL18R1 (interleukin 18 receptor 1)
- BEND4 (BEN domain containing 4)
- DLG3 (discs large MAGUK scaffold protein 3)
- CLEC2D (C-type lectin domain family 2 member D)
- FOXP1 (forkhead box P1)

Study: PMC4182888
